# nuclear membrane organization

Organism: Caenorhabditis elegans
Source: Gene Ontology annotations
Aspect: biological process
Evidence codes: IEA electronic annotation

A process that is carried out at the cellular level which results in the assembly, arrangement of constituent parts, or disassembly of the nuclear inner or outer membrane.

Genes annotated directly (1):
- cnep-1 (CTD nuclear envelope phosphatase 1 homolog): involved in, IEA

Further genes annotated to more specific terms (17):
cdk-2 chmp-7 efa-6 ima-2 lem-2 lem-4 let-92 lpin-1 oma-1 oma-2 plk-1 R12C12.5 rbm-39 vps-20 vps-32.1 vps-60 wee-1.3

Identifier: GO:0071763
Synonyms: nuclear membrane organisation
Parent terms: is a membrane organization; part of nuclear envelope organization
Child terms with annotated genes: nuclear membrane reassembly (12); nuclear membrane disassembly (7); mitotic nuclear membrane organization (3)
